microRNA set: TMEM144
Species: Homo sapiens
Database: miEAA, NPInter mature

microRNAs (146):
hsa-miR-100-3p, hsa-miR-101-3p, hsa-miR-1253, hsa-miR-126-3p, hsa-miR-1269a, hsa-miR-1271-5p, hsa-miR-1272, hsa-miR-1276, hsa-miR-1279, hsa-miR-1288-3p, hsa-miR-1301-3p, hsa-miR-1303, hsa-miR-1305, hsa-miR-130a-3p, hsa-miR-135a-5p, hsa-miR-138-2-3p, hsa-miR-144-3p, hsa-miR-145-3p, hsa-miR-146a-3p, hsa-miR-153-3p, hsa-miR-155-3p, hsa-miR-181a-2-3p, hsa-miR-186-3p, hsa-miR-1976, hsa-miR-205-3p,
hsa-miR-2052, hsa-miR-2053, hsa-miR-20a-3p, hsa-miR-2115-3p, hsa-miR-2117, hsa-miR-214-3p, hsa-miR-216a-3p, hsa-miR-223-3p, hsa-miR-23a-3p, hsa-miR-23b-3p, hsa-miR-24-1-5p, hsa-miR-24-2-5p, hsa-miR-25-3p, hsa-miR-27a-3p, hsa-miR-27b-3p, hsa-miR-28-3p, hsa-miR-2861, hsa-miR-297, hsa-miR-302a-3p, hsa-miR-3065-3p, hsa-miR-31-3p, hsa-miR-3115, hsa-miR-3117-3p, hsa-miR-3125, hsa-miR-3127-5p,
hsa-miR-3130-3p, hsa-miR-3135a, hsa-miR-3137, hsa-miR-3139, hsa-miR-3143, hsa-miR-3146, hsa-miR-3149, hsa-miR-3158-3p, hsa-miR-3162-5p, hsa-miR-3163, hsa-miR-3184-5p, hsa-miR-32-3p, hsa-miR-3200-3p, hsa-miR-320a-3p, hsa-miR-320b, hsa-miR-320c, hsa-miR-320d, hsa-miR-323b-3p, hsa-miR-330-3p, hsa-miR-335-3p, hsa-miR-339-3p, hsa-miR-361-3p, hsa-miR-374a-3p, hsa-miR-374b-3p, hsa-miR-376a-3p,
hsa-miR-376b-3p, hsa-miR-378a-3p, hsa-miR-380-3p, hsa-miR-411-3p, hsa-miR-423-3p, hsa-miR-4251, hsa-miR-4252, hsa-miR-4257, hsa-miR-4267, hsa-miR-4273, hsa-miR-4282, hsa-miR-4318, hsa-miR-4325, hsa-miR-448, hsa-miR-449b-3p, hsa-miR-449c-3p, hsa-miR-488-3p, hsa-miR-491-3p, hsa-miR-495-3p, hsa-miR-496, hsa-miR-497-3p, hsa-miR-500a-3p, hsa-miR-501-3p, hsa-miR-502-3p, hsa-miR-503-5p,
hsa-miR-511-5p, hsa-miR-513a-3p, hsa-miR-526b-3p, hsa-miR-539-5p, hsa-miR-544a, hsa-miR-545-3p, hsa-miR-548a-5p, hsa-miR-548b-3p, hsa-miR-548c-3p, hsa-miR-548d-3p, hsa-miR-548h-5p, hsa-miR-548i, hsa-miR-548j-5p, hsa-miR-548k, hsa-miR-548s, hsa-miR-548t-5p, hsa-miR-548w, hsa-miR-559, hsa-miR-562, hsa-miR-567, hsa-miR-568, hsa-miR-569, hsa-miR-570-3p, hsa-miR-573, hsa-miR-579-3p,
hsa-miR-580-3p, hsa-miR-581, hsa-miR-587, hsa-miR-590-3p, hsa-miR-624-3p, hsa-miR-633, hsa-miR-634, hsa-miR-635, hsa-miR-643, hsa-miR-664a-3p, hsa-miR-708-3p, hsa-miR-744-3p, hsa-miR-761, hsa-miR-875-3p, hsa-miR-877-3p, hsa-miR-892a, hsa-miR-9-3p, hsa-miR-933, hsa-miR-96-3p, hsa-miR-99a-3p, hsa-miR-99b-3p
